GO term: extracellular matrix structural constituent
Species: Caenorhabditis elegans
Database: Gene Ontology annotations
Description: The action of a molecule that contributes to the structural integrity of the extracellular matrix.
Identifier: GO:0005201
Parent terms: is a structural molecule activity
Child terms with annotated genes: extracellular matrix structural constituent conferring tensile strength (6)
Aspect: molecular function
Evidence codes: IBA biological aspect of ancestor; IDA direct assay; IEA electronic annotation; IMP mutant phenotype; ISS sequence or structural similarity; RCA reviewed computational analysis; TAS traceable author statement

Genes annotated directly (8):
- B0393.5 (Nidogen): enables, RCA; IBA
- emb-9 (Collagen alpha-1(IV) chain): enables, TAS PMID:9166416; IEA
- epi-1 (Laminin-like protein epi-1): enables, IBA; ISS PMID:10727078
- F26E4.7 (FAS1 domain-containing protein): enables, RCA PMID:33543001
- fbl-1 (Fibulin-1): enables, IMP PMID:17043142; IBA
- let-2 (Collagen alpha-2(IV) chain): enables, IDA PMID:9166416; IEA
- nid-1 (Nidogen): enables, IDA PMID:10753123
- unc-52 (Basement membrane proteoglycan;Basement membrane-specific heparan sulfate proteoglycan core protein;Ig-like domain-containing protein): enables, IMP PMID:8393416

Genes annotated directly: enables, RCA (5):
agr-1 C16E9.1 C18H7.1 dig-1 F26E4.3

Genes annotated directly: enables, IBA (4):
mec-9, mua-3, mup-4, Y46G5A.29

Further genes annotated to more specific terms (4):
- cle-1 (Collagen alpha-1(XVIII) chain;Endostatin domain-containing protein;Fibronectin type-III domain-containing protein)
- col-135 (COLlagen)
- col-115 (Col_cuticle_N domain-containing protein)
- col-99 (Cuticle collagen 99;Putative cuticle collagen 99)
